# 2810055G20Rik

Organism: Mus musculus
Source: miEAA, NPInter precursor

microRNAs (2):
mmu-mir-23a, mmu-mir-23b
